PMC4269730 F5
Homo sapiens, Enrichr library PFOCR Pathways 2023

Study: PMC4269730
Set type: genes read from a pathway figure of a published paper
Resource: https://pfocr.wikipathways.org/

Genes (9):
- BMPR2 (bone morphogenetic protein receptor type 2)
- SMAD1 (SMAD family member 1)
- SMAD2 (SMAD family member 2)
- SMAD3 (SMAD family member 3)
- SMAD4 (SMAD family member 4)
- SMAD5 (SMAD family member 5)
- SMAD6 (SMAD family member 6)
- SMAD7 (SMAD family member 7)
- TGFBR2 (transforming growth factor beta receptor 2)
